hydroxymethylbilane synthase activity
Sus scrofa, Gene Ontology annotations

Catalysis of the reaction: H2O + 4 porphobilinogen = hydroxymethylbilane + 4 NH4.

Identifier: GO:0004418
Parent terms: is a transferase activity, transferring alkyl or aryl (other than methyl) groups
Aspect: molecular function
Evidence codes: IEA electronic annotation

Genes annotated directly (1):
- HMBS (hydroxymethylbilane synthase): enables, IEA
